# RARA (retinoic acid receptor alpha)

Organism: Homo sapiens
Source: TransmiR v3, literature

Activated microRNAs (3):
- hsa-mir-143: PMID 26311719
- hsa-mir-145: PMID 26311719
- hsa-mir-302b: PMID 25040912
